autosomal dominant distal hereditary motor neuronopathy 12
Xenopus tropicalis, Alliance of Genome Resources disease annotations

An autosomal dominant distal hereditary motor neuronopathy that has material basis in heterozygous mutation in the REEP1 gene on 2p11.2.

Identifier: DOID:0111205
Synonyms: DHMN5B; DHMN VB; distal hereditary motor neuronopathy, Harding type VB; distal hereditary motor neuronopathy type 5B; distal hereditary motor neuronopathy type VB; distal hereditary motor neuropathy, Harding type VB
Parent terms: is a autosomal dominant distal hereditary motor neuronopathy
Evidence codes: IEA electronic annotation

Associated genes (1):
- reep1 (receptor accessory protein 1): implicated via orthology, IEA based on REEP1 (Hsa)
